# ABplpaaa

Organism: Caenorhabditis elegans
Source: WormBase anatomy annotations

embryonic cell

Genes expressed here (7):
- egl-18 (Putative transcription factor egl-18): WBPaper00004833
- hlh-2 (Helix-loop-helix protein hlh-2): WBPaper00002826
- elt-6 (Transcription factor elt-6): WBPaper00040986; WBPaper00004833
- ten-1 (EGF-like domain-containing protein;Teneurin-1;Tox-GHH domain-containing protein): WBPaper00025239
- hcp-3 (Histone H3-like centromeric protein hcp-3): uncertain, WBPaper00005281
- cnd-1 (Neurogenic differentiation factor 1): WBPaper00040986; WBPaper00031983
- pes-1 (Forkhead box protein pes-1): WBPaper00001926

Genes expressed here: WBPaper00040986 (30):
- aptf-4 (Transcription factor aptf-4)
- attf-2 (AT hook Transcription Factor family)
- B0310.2 (C2H2-type domain-containing protein;Putative zinc finger protein B0310.2)
- C25D7.10 (TPT domain-containing protein)
- ceh-21 (Homeobox protein ceh-21)
- ceh-36 (Homeobox protein ceh-36)
- die-1 (C2H2-type domain-containing protein)
- eef-1A.1 (Elongation factor 1-alpha)
- egl-27 (Egg-laying defective protein 27;GATA-type domain-containing protein)
- eor-1 (C2H2-type domain-containing protein;Zinc finger protein)
- F16B12.6 (DUF7747 domain-containing protein)
- F21D5.9 (C2H2-type domain-containing protein)
- fkh-4 (Forkhead box protein fkh-4)
- gadr-1 (pseudo)
- glp-1 (glp-1/Notch intracellular domain)
- hlh-26 (Helix-loop-helix protein 26)
- hlh-3 (Helix-loop-helix protein 3)
- hsp-3 (Heat shock 70 kDa protein C)
- isw-1 (Chromatin-remodeling complex ATPase chain isw-1)
- lin-13 (Zinc finger protein lin-13)
- mep-1 (MOG interacting and ectopic P-granules protein 1)
- mml-1 (BHLH domain-containing protein;Protein WBSCR14 homolog)
- moe-3 (CCCH-type zinc finger protein moe-3)
- nfyb-1 (Nuclear transcription factor Y subunit nfyb-1)
- R144.3 (C2H2-type domain-containing protein)
- sdc-2 (Sex determination and dosage compensation protein sdc-2)
- sdz-28 (BTB domain-containing protein)
- skr-8 (Skp1-related protein)
- T22C8.3 (C2H2-type domain-containing protein)
- ZK185.1 (C2H2-type domain-containing protein;Coiled-coil domain-containing protein 52)

Identifier: WBbt:0006315
Parent terms: is a embryonic cell
